obesity
Saccharomyces cerevisiae S288C, Alliance of Genome Resources disease annotations

An overnutrition that is characterized by excess body fat, traditionally defined as an elevated ratio of weight to height (specifically 30 kilograms per meter squared), has material basis in a multifactorial etiology related to excess nutrition intake, decreased caloric utilization, and genetic susceptibility, and possibly medications and certain disorders of metabolism, endocrine function, and mental illness.

Identifier: DOID:9970
Synonyms: obesity disorder
Parent terms: is a overnutrition; is a Overweight
Child terms with annotated genes: MEHMO syndrome (1); Wilson-Turner syndrome (2); Clark-Baraitser syndrome (1); Cohen syndrome (1); proprotein convertase 1/3 deficiency (1); morbid obesity (7); Prader-Willi syndrome (2); Abdominal Obesity (7)
Evidence codes: IEA electronic annotation

Associated genes (114):
- AAH1 (adenine deaminase): marker via orthology, IEA based on ADA (Hsa)
- AAT1 (aspartate transaminase AAT1): marker via orthology, IEA based on Got2 (Rno)
- ACC1 (acetyl-CoA carboxylase ACC1): marker via orthology, IEA based on Acacb (Rno)
- AIM14 (putative metalloreductase): marker via orthology, IEA based on Nox4 (Rno)
- AIM25 (Aim25p): implicated via orthology, IEA based on Plscr3 (Mmu)
- ALD4 (aldehyde dehydrogenase (NADP(+)) ALD4): implicated via orthology, IEA based on alh-1 (Cel)
- ALD5 (aldehyde dehydrogenase (NAD(P)(+)) ALD5): implicated via orthology, IEA based on alh-1 (Cel)
- ALD6 (aldehyde dehydrogenase (NADP(+)) ALD6): implicated via orthology, IEA based on alh-1 (Cel)
- AMD2 (putative amidase): implicated via orthology, IEA based on FAAH (Hsa)
- ARG3 (ornithine carbamoyltransferase): marker via orthology, IEA based on Otc (Rno)
- ATP16 (F1F0 ATP synthase subunit delta): implicated via orthology, IEA based on Atp5f1d (Rno)
- ATP2 (F1F0 ATP synthase subunit beta): implicated via orthology, IEA based on Atp5f1b (Rno)
- ATP3 (F1F0 ATP synthase subunit gamma): marker via orthology, IEA based on ATP5F1C (Hsa)
- CAK1 (cyclin-dependent protein kinase-activating kinase CAK1): implicated via orthology, IEA based on CDK4 (Hsa)
- CLD1 (carboxylic ester hydrolase): implicated via orthology, IEA based on puml (Dme)
- CMR3 (Cmr3p): implicated via orthology, IEA based on klf-3 (Cel)
- CNE1 (calnexin): marker via orthology, IEA based on CANX (Hsa)
- CPA2 (carbamoyl-phosphate synthase (glutamine-hydrolyzing) CPA2): marker via orthology, IEA based on Cps1 (Rno)
- DHR2 (RNA helicase): implicated via orthology, IEA based on let-355 (Cel)
- DPL1 (sphinganine-1-phosphate aldolase DPL1): implicated via orthology, IEA based on Sply (Dme)
- ECM14 (putative metallocarboxypeptidase): marker via orthology, IEA based on CPB2 (Hsa)
- ECM18 (alpha/beta hydrolase family protein): implicated via orthology, IEA based on puml (Dme)
- EMI2 (putative glucokinase): implicated via orthology, IEA based on Gck (Rno), HK1 (Hsa), HK2 (Hsa)
- ERG10 (acetyl-CoA C-acetyltransferase): implicated via orthology, IEA based on kat-1 (Cel)
- ERG13 (hydroxymethylglutaryl-CoA synthase): marker via orthology, IEA based on Hmgcs1 (Rno)
- ESA1 (NuA4 histone acetyltransferase complex catalytic subunit ESA1): implicated via orthology, IEA based on mys-1 (Cel)
- FAA2 (medium-chain fatty acid-CoA ligase FAA2): marker via orthology, IEA based on ACSL1 (Hsa), Acsl1 (Rno)
- FAT1 (long-chain fatty acid transporter FAT1): marker via orthology, IEA based on SLC27A4 (Hsa), Slc27a1 (Rno)
- FKH1 (forkhead family transcription factor FKH1): implicated via orthology, IEA based on FOXC2 (Hsa)
- FOX2 (bifunctional hydroxyacyl-CoA dehydrogenase/enoyl-CoA hydratase FOX2): implicated via orthology, IEA based on dhs-28 (Cel)
- FRE5 (putative ferric-chelate reductase): marker via orthology, IEA based on Nox4 (Rno)
- FRE8 (putative ferric-chelate reductase): marker via orthology, IEA based on Nox4 (Rno)
- FUS3 (mitogen-activated serine/threonine-protein kinase FUS3): marker via orthology, IEA based on MAPK1 (Hsa), MAPK3 (Hsa)
- FZO1 (mitofusin): marker via orthology, IEA based on MFN2 (Hsa), Mfn2 (Rno)
- GCY1 (glycerol 2-dehydrogenase (NADP(+)) GCY1): marker via orthology, IEA based on AKR1C1 (Hsa), AKR1C2 (Hsa)
- GFA1 (glutamine--fructose-6-phosphate transaminase (isomerizing) GFA1): implicated via orthology, IEA based on GFPT1 (Hsa)
- GLK1 (glucokinase): implicated via orthology, IEA based on Gck (Rno), HK1 (Hsa), HK2 (Hsa)
- GLN1 (glutamate--ammonia ligase): implicated via orthology, IEA based on Glul (Rno)
- GPA2 (guanine nucleotide-binding protein subunit alpha): implicated via orthology, IEA based on Gαq (Dme)
- GRE3 (trifunctional aldehyde reductase/xylose reductase/glucose 1-dehydrogenase (NADP(+))): marker via orthology, IEA based on AKR1C1 (Hsa), AKR1C2 (Hsa)
- GRH1 (Grh1p): implicated via orthology, IEA based on Grasp65 (Dme)
- GYP6 (GTPase-activating protein GYP6): implicated via orthology, IEA based on rbg-3 (Cel)
- HDA1 (histone deacetylase HDA1): marker via orthology, IEA based on HDAC4 (Hsa) | implicated via orthology, IEA based on HDAC6 (Dme)
- HFA1 (acetyl-CoA carboxylase HFA1): marker via orthology, IEA based on Acacb (Rno)
- HMS1 (Hms1p): marker via orthology, IEA based on Srebf2 (Rno)
- HST1 (histone deacetylase HST1): marker via orthology, IEA based on Sirt1 (Rno)
- HST2 (histone deacetylase HST2): marker via orthology, IEA based on Sirt3 (Rno)
- HXK1 (hexokinase 1): implicated via orthology, IEA based on Gck (Rno), HK1 (Hsa), HK2 (Hsa); IEA based on Hk1 (Rno) | marker via orthology, IEA based on Hk2 (Rno)
- HXK2 (hexokinase 2): implicated via orthology, IEA based on Hk1 (Rno); IEA based on Gck (Rno), HK1 (Hsa), HK2 (Hsa) | marker via orthology, IEA based on Hk2 (Rno)
- ICT1 (lysophosphatidic acid acyltransferase ICT1): implicated via orthology, IEA based on puml (Dme)
- IFA38 (ketoreductase): implicated via orthology, IEA based on let-767 (Cel)
- IRC24 (sepiapterin reductase family protein IRC24): marker via orthology, IEA based on HSD11B1 (Hsa)
- IZH1 (PAQR-type receptor): marker via orthology, IEA based on Adipor2 (Rno); IEA based on ADIPOR1 (Hsa), Adipor1 (Rno), Adipor2 (Rno)
- IZH2 (PAQR-type receptor): marker via orthology, IEA based on ADIPOR1 (Hsa), Adipor1 (Rno)
- IZH3 (Izh3p): marker via orthology, IEA based on ADIPOR1 (Hsa), Adipor1 (Rno), Adipor2 (Rno); IEA based on Adipor2 (Rno)
- KEX2 (kexin KEX2): implicated via orthology, IEA based on PCSK1 (Hsa), Pcsk1 (Mmu)
- KSS1 (mitogen-activated serine/threonine-protein kinase KSS1): marker via orthology, IEA based on MAPK1 (Hsa), MAPK3 (Hsa)
- LCB4 (sphinganine kinase LCB4): implicated via orthology, IEA based on Sk2 (Dme)
- LCB5 (sphinganine kinase LCB5): implicated via orthology, IEA based on Sk2 (Dme)
- LTP1 (tyrosine protein phosphatase LTP1): implicated via orthology, IEA based on ACP1 (Hsa)
- MPT5 (Mpt5p): implicated via orthology, IEA based on fbf-2 (Cel)
- MSW1 (tryptophan--tRNA ligase MSW1): implicated via orthology, IEA based on prx-10 (Cel)
- NGK1 (hexokinase): implicated via orthology, IEA based on HK1 (Hsa); IEA based on Hk1 (Rno)
- NHP10 (Nhp10p): marker via orthology, IEA based on TFAM (Hsa)
- NPP1 (nucleotide diphosphatase/phosphodiesterase NPP1): implicated via orthology, IEA based on ENPP1 (Hsa)
- NPP2 (nucleotide diphosphatase/phosphodiesterase NPP2): implicated via orthology, IEA based on ENPP1 (Hsa)
- NRE1 (sepiapterin reductase family protein): marker via orthology, IEA based on HSD11B1 (Hsa)
- NSG1 (Nsg1p): marker via orthology, IEA based on Insig1 (Rno)
- NSG2 (Nsg2p): marker via orthology, IEA based on Insig1 (Rno)
- NUG1 (RNA-binding GTPase NUG1): implicated via orthology, IEA based on nst-1 (Cel)
- PAH1 (phosphatidate phosphatase PAH1): implicated via orthology, IEA based on lpin-1 (Cel)
- PEP4 (proteinase A): marker via orthology, IEA based on REN (Hsa)
- PKC1 (protein kinase C): marker via orthology, IEA based on Prkcb (Rno), Prkcd (Rno) | implicated via orthology, IEA based on Prkci (Mmu)
- PLC1 (phosphatidylinositol phospholipase C): implicated via orthology, IEA based on Plc21C (Dme)
- POX1 (acyl-CoA oxidase): marker via orthology, IEA based on Acox1 (Rno)
- PTC5 (type 2C protein phosphatase PTC5): implicated via orthology, IEA based on PDP1 (Hsa)
- PTP1 (tyrosine protein phosphatase PTP1): marker via orthology, IEA based on PTPRF (Hsa), Ptprf (Rno)
- PTP3 (tyrosine protein phosphatase PTP3): marker via orthology, IEA based on PTPRF (Hsa), Ptprf (Rno)
- PTR2 (Ptr2p): implicated via orthology, IEA based on pept-1 (Cel)
- PUF3 (mRNA-binding protein PUF3): implicated via orthology, IEA based on puf-8 (Cel)
- RHO1 (Rho family GTPase RHO1): marker via orthology, IEA based on Rhoa (Rno)
- RPC19 (DNA-directed RNA polymerase core subunit RPC19): implicated via orthology, IEA based on rpac-19 (Cel)
- RPT5 (proteasome regulatory particle base subunit RPT5): implicated via orthology, IEA based on rpt-5 (Cel)
- SCH9 (serine/threonine protein kinase SCH9): marker via orthology, IEA based on AKT2 (Hsa)
- SEC16 (COPII coat assembly protein SEC16): implicated via orthology, IEA based on Sec16 (Dme)
- SEC9 (Sec9p): implicated via orthology, IEA based on Snap25 (Mmu)
- SIR2 (NAD-dependent histone deacetylase SIR2): marker via orthology, IEA based on Sirt1 (Rno)
- SNF1 (AMP-activated serine/threonine-protein kinase catalytic subunit SNF1): implicated via orthology, IEA based on AMPKα (Dme)
- SPO20 (Spo20p): implicated via orthology, IEA based on Snap25 (Mmu)
- SSA1 (Hsp70 family ATPase SSA1): implicated via orthology, IEA based on HSPA1B (Hsa)
- SSA2 (Hsp70 family chaperone SSA2): implicated via orthology, IEA based on HSPA1B (Hsa)
- SSA3 (Hsp70 family ATPase SSA3): implicated via orthology, IEA based on HSPA1B (Hsa)
- SSA4 (Hsp70 family chaperone SSA4): implicated via orthology, IEA based on HSPA1B (Hsa)
- SSN2 (Ssn2p): implicated via orthology, IEA based on skd (Dme)
- SSP120 (nucleobindin SSP120): marker via orthology, IEA based on Nucb2 (Rno)
- TAD1 (tRNA-specific adenosine deaminase): implicated via orthology, IEA based on Adarb1 (Rno)
- TDH1 (glyceraldehyde-3-phosphate dehydrogenase (phosphorylating) TDH1): marker via orthology, IEA based on Gapdh (Rno)
- TDH2 (glyceraldehyde-3-phosphate dehydrogenase (phosphorylating) TDH2): marker via orthology, IEA based on Gapdh (Rno)
- TDH3 (glyceraldehyde-3-phosphate dehydrogenase (phosphorylating) TDH3): marker via orthology, IEA based on Gapdh (Rno)
- TIF6 (translation initiation factor 6): implicated via orthology, IEA based on eif-6 (Cel)
- TOR1 (phosphatidylinositol kinase-related protein kinase TOR1): marker via orthology, IEA based on Mtor (Rno)
- TOR2 (phosphatidylinositol kinase-related protein kinase TOR2): marker via orthology, IEA based on Mtor (Rno)
- TRM732 (tRNA methylation protein TRM732): implicated via orthology, IEA based on THADA (Dme)
- TYE7 (Tye7p): marker via orthology, IEA based on Srebf1 (Rno), Srebf2 (Rno)
- VPS73 (putative sugar transporter): implicated via orthology, IEA based on SLC2A1 (Hsa)
- VVS1 (Vvs1p): implicated via orthology, IEA based on SLC2A1 (Hsa)
- YJR096W (aldo-keto reductase superfamily protein): marker via orthology, IEA based on AKR1C1 (Hsa), AKR1C2 (Hsa)
- YMR084W (putative glutamine--fructose-6-phosphate transaminase): implicated via orthology, IEA based on GFPT1 (Hsa)
- YMR085W (uncharacterized protein): implicated via orthology, IEA based on GFPT1 (Hsa)
- YOL075C (uncharacterized protein): implicated via orthology, IEA based on ABCG8 (Hsa) | marker via orthology, IEA based on Abcg5 (Rno)
- YPK3 (putative protein kinase YPK3): marker via orthology, IEA based on Rps6kb1 (Rno)
- YPR1 (trifunctional aldehyde reductase/carbonyl reductase (NADPH)/glucose 1-dehydrogenase (NADP(+)) YPR1): marker via orthology, IEA based on AKR1C1 (Hsa), AKR1C2 (Hsa)
- YPT7 (Rab family GTPase YPT7): implicated via orthology, IEA based on rab-7 (Cel)
- ZWF1 (glucose-6-phosphate dehydrogenase): marker via orthology, IEA based on G6pd (Rno)

Further genes annotated to more specific terms (14):
- UFD4 (putative ubiquitin-protein ligase UFD4)
- DBP2 (DEAD-box ATP-dependent RNA helicase DBP2)
- GCD11 (translation initiation factor eIF2 subunit gamma)
- SMB1 (mRNA splicing protein SMB1)
- HMG2 (hydroxymethylglutaryl-CoA reductase (NADPH) HMG2)
- ACS1 (acetate--CoA ligase 1)
- ACS2 (acetate--CoA ligase ACS2)
- NSE3 (Smc5-Smc6 complex subunit NSE3)
- HMG1 (hydroxymethylglutaryl-CoA reductase (NADPH) HMG1)
- AQY3 (Aqy3p)
- LAS1 (rRNA-processing protein LAS1)
- VPS13 (membrane morphogenesis protein VPS13)
- HOS1 (histone deacetylase)
- FPS1 (Fps1p)
